Organism: Danio rerio
Source: FishEnrichr library GO Biological Process GeneRIF Predicted zscore
Set type: genes predicted for the term from their co-expression with genes already linked to it

Genes (117):
actl6a, ajuba, akap12b, alcamb, apela, arf1, aurka, bmp2b, cad, carm1, ccnd1, ccne1, cdc25b, cdk2, cdt1, cdx4, cenpw, chd7, ctcf, ctnna1, cyp26a1, ddx27, ddx39ab, dhfr, dhx16,
dkc1, dpy30, dtl, dvl2, eif4ebp3l, elavl1a, esco2, etv4, ezh2, fbl, fgf3, foxi1, gar1, gpc4, gsc, gspt1l, hcfc1a, hdac1, hells, her1, her7, hes3, hspb1, id1, irx7,
kri1, lft1, mapk14a, metap2b, mthfd1b, mych, naa10, ncaph, nipblb, nog1, nolc1, nom1, nop10, nucleolin, nup62l, nusap1, nxt2, panx1a, pcna, pes1, pip5k1aa, plrg1, polr1c, polr1d, pou5f3,
prim1, prmt6, prps1a, rac1a, racgap1, rap1aa, rarab, ror2, ruvbl1, ruvbl2, sae1, sall4, sec13, selenoh, sfrp1a, slc16a1b, slc43a1a, smad5, smarca4a, smo, smyd5, snai1a, snu13b, sox11b, sox19a,
sox3, sp5l, ssrp1a, stm, tbx16, tdgf1, tor1, tp53, ttk, uhrf1, utp25, vangl2, vox, wdr18, wdr36, wee1, ybx1

Gene list: rRNA transcription (GO:0009303)
